IFFO1 (Homo sapiens): relations recorded in MSigDB transcription factor motif sets

IFFO1 has its expression controlled by ESRRA; FOXJ2; HNF4A; MTF1; NR2F2; PITX2; PPARA; TP53.